Gene list: STAP2
Species: Homo sapiens
Database: Harmonizome dataset Pathway Commons Protein-Protein Interactions
Description: signal transducing adaptor family member 2. This gene encodes the substrate of breast tumor kinase, an Src-type non-receptor tyrosine kinase. The encoded protein possesses domains and several tyrosine phosphorylation sites characteristic of adaptor proteins that mediate the interactions linking proteins involved in signal transduction pathways. Alternative splicing results in multiple transcript variants. [provided by RefSeq, Jul 2008] (NCBI Entrez Gene Database, 55620)
Link: http://www.ncbi.nlm.nih.gov/gene/55620
Set type: interacting protein
Association: protein-protein associations from low-throughput or high-throughput protein-protein interaction data
Measurement: association by data aggregation

Genes (91):
- ABCC3 (ATP binding cassette subfamily C member 3)
- ABHD16A (abhydrolase domain containing 16A, phospholipase)
- ACER3 (alkaline ceramidase 3)
- ACO2 (aconitase 2)
- ACTG1 (actin gamma 1)
- ACTG2 (actin gamma 2, smooth muscle)
- AGR2 (anterior gradient 2, protein disulphide isomerase family member)
- AIFM1 (apoptosis inducing factor mitochondria associated 1)
- ALDOA (aldolase, fructose-bisphosphate A)
- ANXA2 (annexin A2)
- ANXA6 (annexin A6)
- APRT (adenine phosphoribosyltransferase)
- ARAF (A-Raf proto-oncogene, serine/threonine kinase)
- ASS1 (argininosuccinate synthase 1)
- BMP4 (bone morphogenetic protein 4)
- CAB39L (calcium binding protein 39 like)
- CAPN5 (calpain 5)
- CBL (Cbl proto-oncogene)
- CHUK (component of inhibitor of nuclear factor kappa B kinase complex)
- CKAP4 (cytoskeleton associated protein 4)
- CKB (creatine kinase B)
- CLIC1 (CLIC family member 1)
- COPA (coat protein complex I subunit alpha)
- CSF1R (colony stimulating factor 1 receptor)
- CTSB (cathepsin B)
- CUTA (cutA divalent cation tolerance homolog)
- DDX47 (DEAD-box helicase 47)
- DES (desmin)
- EEF1G (eukaryotic translation elongation factor 1 gamma)
- EEF2 (eukaryotic translation elongation factor 2)
- EIF2A (eukaryotic translation initiation factor 2A)
- ELP6 (elongator acetyltransferase complex subunit 6)
- EXOC3 (exocyst complex component 3)
- FBXO32 (F-box protein 32)
- FCGBP (Fc gamma binding protein)
- FLNB (filamin B)
- FLNC (filamin C)
- GABARAP (GABA type A receptor-associated protein)
- GSTP1 (glutathione S-transferase pi 1)
- HNF1A (HNF1 homeobox A)
- HSD17B3 (hydroxysteroid 17-beta dehydrogenase 3)
- IGKC (immunoglobulin kappa constant)
- IKBKB (inhibitor of nuclear factor kappa B kinase subunit beta)
- IL20RA (interleukin 20 receptor subunit alpha)
- JAK2 (Janus kinase 2)
- LGALS4 (galectin 4)
- MAP2K6 (mitogen-activated protein kinase kinase 6)
- MLH1 (mutL homolog 1)
- MUC2 (mucin 2, oligomeric mucus/gel-forming)
- MYD88 (MYD88 innate immune signal transduction adaptor)
- MYL6 (myosin light chain 6)
- NCF4 (neutrophil cytosolic factor 4)
- NDFIP2 (Nedd4 family interacting protein 2)
- NDRG1 (N-myc downstream regulated 1)
- NDUFS8 (NADH:ubiquinone oxidoreductase core subunit S8)
- NONO (non-POU domain containing octamer binding)
- NRF1 (nuclear respiratory factor 1)
- NT5C3B (5'-nucleotidase, cytosolic IIIB)
- PARP12 (poly(ADP-ribose) polymerase family member 12)
- PARVA (parvin alpha)
- PLPP2 (phospholipid phosphatase 2)
- PMS2 (PMS1 homolog 2, mismatch repair system component)
- PTGDS (prostaglandin D2 synthase)
- PTK2 (protein tyrosine kinase 2)
- PTK6 (protein tyrosine kinase 6)
- PTP4A2 (protein tyrosine phosphatase 4A2)
- PTPRH (protein tyrosine phosphatase receptor type H)
- RAD23B (RAD23 nucleotide excision repair protein B)
- RAPGEFL1 (Rap guanine nucleotide exchange factor like 1)
- RPS16 (ribosomal protein S16)
- RPS2 (ribosomal protein S2)
- RPS5 (ribosomal protein S5)
- RRBP1 (ribosome binding protein 1)
- SEC61A1 (SEC61 translocon subunit alpha 1)
- SELENBP1 (selenium binding protein 1)
- SERPINF1 (serpin family F member 1)
- SLC25A23 (solute carrier family 25 member 23)
- SPTAN1 (spectrin alpha, non-erythrocytic 1)
- SQSTM1 (sequestosome 1)
- SRC (SRC proto-oncogene, non-receptor tyrosine kinase)
- STAT3 (signal transducer and activator of transcription 3)
- STAT5A (signal transducer and activator of transcription 5A)
- STAT5B (signal transducer and activator of transcription 5B)
- TAGLN (transgelin)
- TMSB4X (thymosin beta 4 X-linked)
- TPRG1L (tumor protein p63 regulated 1 like)
- TRIM23 (tripartite motif containing 23)
- TXN2 (thioredoxin 2)
- VAMP8 (vesicle associated membrane protein 8)
- VPS51 (VPS51 subunit of GARP complex)
- ZER1 (zyg-11 related cell cycle regulator)
